vasculogenesis
Danio rerio, Gene Ontology annotations

The differentiation of endothelial cells from progenitor cells during blood vessel development, and the de novo formation of blood vessels and tubes.

Identifier: GO:0001570
Synonyms: vascular morphogenesis
Parent terms: is a cell differentiation; part of blood vessel morphogenesis
Child terms with annotated genes: central nervous system vasculogenesis (1); cell migration involved in vasculogenesis (1)
Aspect: biological process
Evidence codes: IBA biological aspect of ancestor; IDA direct assay; IEA electronic annotation; IGI genetic interaction; IMP mutant phenotype; ISS sequence or structural similarity

Genes annotated directly (34):
- ackr3a (atypical chemokine receptor 3a): involved in, IEA
- aggf1 (angiogenic factor with G-patch and FHA domains 1): acts upstream of or within, IMP PMID:23197652
- apela (apelin receptor early endogenous ligand): involved in, ISS
- aplnra (apelin receptor a): involved in, ISS
- aplnrb (apelin receptor b): involved in, ISS
- cald1b (caldesmon 1b): acts upstream of or within, IMP PMID:18980955
- ccm2 (CCM2 scaffold protein): acts upstream of or within, IMP PMID:18469344 | involved in, IBA; IEA
- ccm2l (CCM2 like scaffold protein): involved in, IEA
- colec12 (collectin subfamily member 12): acts upstream of or within, IMP PMID:22001438
- cxcl8a (C-X-C motif chemokine ligand 8a): acts upstream of or within, IMP PMID:21493894
- egfl7 (EGF like domain multiple 7): acts upstream of or within, IMP PMID:15085134; IMP PMID:18300411
- fbn3 (fibrillin 3): acts upstream of or within, IMP PMID:18816837
- fli1rs (Fli-1 proto-oncogene, ETS transcription factor-related sequence): acts upstream of or within, IGI with etsrp PMID:25722433
- glmnb (glomulin, FKBP associated protein b): involved in, IBA
- hey2 (hes related family bHLH transcription factor with YRPW motif 2): acts upstream of or within, IMP PMID:11700560
- hoxd4a (homeobox D4a): acts upstream of or within, IMP PMID:23554940
- kif11 (kinesin family member 11): acts upstream of or within, IMP PMID:41427784
- krit1 (KRIT1 ankyrin repeat containing): acts upstream of or within, IMP PMID:18469344
- mb (myoglobin): acts upstream of or within, IMP PMID:19378255
- mib1 (MIB E3 ubiquitin protein ligase 1): acts upstream of or within, IMP PMID:18377889
- ndst1b (N-deacetylase/N-sulfotransferase (heparan glucosaminyl) 1b): acts upstream of or within, IMP PMID:19858418
- npas4l (neuronal PAS domain protein 4 like): acts upstream of or within, IMP PMID:22132109
- nrp1a (neuropilin 1a): involved in, IBA
- ptgs1 (prostaglandin-endoperoxide synthase 1): acts upstream of or within, IMP PMID:15936346
- rapgef1a (Rap guanine nucleotide exchange factor (GEF) 1a): acts upstream of or within, IMP PMID:33834495
- sema3aa (sema domain, immunoglobulin domain (Ig), short basic domain, secreted, (semaphorin) 3Aa): acts upstream of or within, IMP PMID:12783793
- smo (smoothened, frizzled class receptor): acts upstream of or within, IMP PMID:18377889
- sox18 (SRY-box transcription factor 18): acts upstream of or within, IGI with ZFIN:ZDB-MRPHLNO-080725-1, ZFIN:ZDB-MRPHLNO-080725-2 PMID:18032732; IGI with ZFIN:ZDB-MRPHLNO-081022-1, ZFIN:ZDB-MRPHLNO-081022-2 PMID:18094332; IGI with ZFIN:ZDB-MRPHLNO-081022-3, ZFIN:ZDB-MRPHLNO-081022-4 PMID:18094332; IGI with ZFIN:ZDB-MRPHLNO-081022-5, ZFIN:ZDB-MRPHLNO-081022-6 PMID:18094332; 5 more | involved in, IBA
- stat4 (signal transducer and activator of transcription 4): acts upstream of or within, IMP PMID:28256502
- tal1 (T-cell acute lymphocytic leukemia 1): acts upstream of or within, IDA PMID:9670018 | involved in, IMP PMID:9499398
- tbx20 (T-box transcription factor 20): acts upstream of or within, IMP PMID:12397116
- tdgf1 (teratocarcinoma-derived growth factor 1): involved in, IBA
- vegfaa (vascular endothelial growth factor Aa): acts upstream of or within, IDA PMID:11578859; IMP PMID:12110173; IMP PMID:15998812; IMP PMID:16110501 | involved in, IMP PMID:11578859
- yap1 (Yes1 associated transcriptional regulator): acts upstream of or within, IGI with wwtr1 PMID:29976931; IMP PMID:29976931
